Organism: Homo sapiens
Source: miEAA, miRPathDB GO Biological process mature

microRNAs (1):
hsa-miR-146a-5p

microRNA set: toll-like receptor 2 signaling pathway
